regulation of transport
Drosophila melanogaster, Gene Ontology annotations

Any process that modulates the frequency, rate or extent of the directed movement of substances (such as macromolecules, small molecules, ions) into, out of or within a cell, or between cells, by means of some agent such as a transporter or pore.

Identifier: GO:0051049
Parent terms: is a regulation of localization
Regulates: regulates transport
Child terms with annotated genes: regulation of endocytosis (80); regulation of nucleobase-containing compound transport (6); regulation of lipid transport (7); regulation of intracellular transport (59); regulation of organic acid transport (5); regulation of transmembrane transport (11); regulation of monoatomic ion transport (30); regulation of secretion (89); positive regulation of transport (137); negative regulation of transport (45); regulation of protein transport (57); regulation of neurotransmitter transport (34); regulation of amine transport (6); regulation of vesicle-mediated transport (91); regulation of peptide transport (17); regulation of mitochondrial outer membrane permeabilization involved in apoptotic signaling pathway (1); regulation of synaptic vesicle transport (1); regulation of synaptic vesicle recycling (10); regulation of renal water transport (1)
Aspect: biological process
Evidence codes: IEA electronic annotation; IMP mutant phenotype

Genes annotated directly (2):
- crb (crumbs): involved in, IEA
- Lsd-2 (Lipid storage droplet-2): involved in, IMP PMID:16051169

Further genes annotated to more specific terms (279):
Tango9, Cdc42, Fam92, porin, Pgant4, scrib, Usp2, prtp, NFAT, sdt, pHCl-2, Nup160, rdx, LpR2, Rab23, gcm, Teh3, 7B2, Pldn, Akt, Sxl, Frq1, Akh, Cortactin, Cadps,
cindr, nSyb, numb, Nup98-96, NKAIN, aux, PGRP-SC1b, spartin, Snap29, Rab26, sp3, Rcc1, S6kII, Dys, RanBPM, Glut1, Rab3GAP1, Sec23, Wnk, tsr, Sec24AB, rempA, CG13409, rho-5, Flo1,
BORCS5, Pkc53E, hob, Fur2, brat, PGRP-SC1a, Ppt1, norpA, KaiR1D, Blos1, Lst, Fife, Itpr, Pde6, neur, Syt1, Cbl, Fkbp12, ArfGAP1, sel, Fs(2)Ket, Sec31, wts, Uvrag, nemy,
sgg, Rab3-GAP, Syt7, ATPsynbetaL, CG2121, CG15537, Arf1, Doa, dor, jar, Rab11, CG32069, gish, ru, wdp, Rim, Rnf11, mim, Frq2, Apoltp, hemo, Cad99C, Septin4, SrpRalpha, Cph,
Npc1a, Sec13, Hk, Rap1, Syx18, TBC1D23, Teh1, fu, CG34133, Pi3K59F, Slh, Mgtor, spri, Mvl, Rph, teq, unc-104, CG4928, brp, CG32086, l(2)gd1, mv, Abl, Rme-8, Sec24CD,
inaC, Rab3, Graf, comm, CG8507, BicD, Syt4, Pld, tamo, Exn, AdoR, mgl, siz, Sec5, Bdbt, Dpp10, Hrs, RhoGAP68F, eater, Gprk2, sky, gbb, GluRIIA, pyd, mnb,
Klp61F, AP-2alpha, dally, Sec71, Klp64D, krz, swm, Ih, gzl, Rab27, mib1, Ent2, GABA-B-R2, InR, dx, Apc, CG6567, Snx3, PGAP1, homer, mtm, ICA69, Nup214, Pka-C1, RanGAP,
cac, Sec20, JhI-21, dco, CaBP1, wls, Smurf, tipE, Sar1, Lrrk, nsl1, S, Nup154, Nup107, stnB, Mer, Sytalpha, Moe, Svip, AdipoR, CG14435, dimm, CG33489, Vps29, Hip14,
Nak, ClC-b, mir-1000, Wdr81, Sol1, PICK1, Sec61alpha, CapaR, Mctp, Apt1, step, Edem1, mop, cpx, Fkbp59, AP-1mu, Rab1, LRP1, ZC3H3, Rbsn-5, Sytbeta, Orai, CG3078, lilli, Nedd4,
CG15118, drk, Tango1, CG6454, Bfc, Teh4, Teh2, CG33490, DCTN2-p50, mbo, p53, eEF1gamma, rho, SH3PX1, Su(dx), repo, Stim, O-fut1, PK1-R, U2af50, sona, Erk7, Rab4, Arl1, Ttd14,
Osi17, Syx7, Synd, tweek, lap, Tao, Syt12, Dyb, PIP4K, ITP, srp, Gbp1, IA-2, PGRP-LE, CASK, tim, Chc, Crag, how, twit, garz, Vps35, corn, vap, Rel,
drpr, mir-8, Gapvd1, Cnx99A
